Organism: Homo sapiens
Source: miEAA, GO Annotations indirect mature

microRNAs (29):
- hsa-miR-1301-3p
- hsa-miR-2861
- hsa-miR-7977
- hsa-miR-1229-3p
- hsa-miR-1245b-5p
- hsa-miR-6876-5p
- hsa-let-7a-5p
- hsa-miR-6830-5p
- hsa-miR-1295b-3p
- hsa-miR-1303
- hsa-miR-6847-3p
- hsa-miR-335-5p
- hsa-miR-4476
- hsa-miR-651-5p
- hsa-miR-580-5p
- hsa-miR-6811-3p
- hsa-miR-6514-3p
- hsa-miR-155-5p
- hsa-miR-4660
- hsa-miR-4719
- hsa-miR-4267
- hsa-miR-3142
- hsa-miR-744-5p
- hsa-miR-4801
- hsa-miR-124-3p
- hsa-miR-125b-5p
- hsa-miR-5047
- hsa-miR-214-5p
- hsa-miR-4731-3p

microRNA set: oligosaccharide catabolic process (GO:0009313)
